Compound: PD083972
Species: Homo sapiens
Database: Probes & Drugs

Targets (8):
- NCOR2 (nuclear receptor corepressor 2): biochemical pActivity 7.21
- HDAC1 (histone deacetylase 1): biochemical pActivity 7.35
- HDAC3 (histone deacetylase 3): biochemical pActivity 7.06
- HDAC10 (histone deacetylase 10): biochemical pActivity 6.93
- HDAC6 (histone deacetylase 6): biochemical pActivity 8.37
- HDAC11 (histone deacetylase 11): biochemical pActivity 7.15
- HDAC8 (histone deacetylase 8): biochemical pActivity 6.94
- HDAC2 (histone deacetylase 2): biochemical pActivity 6.94
